Organism: Mus musculus
Source: miEAA, miRTarBase mature

microRNAs (6):
- mmu-miR-1843a-3p
- mmu-miR-344-3p
- mmu-miR-223-3p
- mmu-miR-677-5p
- mmu-miR-344c-3p
- mmu-miR-344f-5p

microRNA set: Gnptg
